# T cell receptor binding

Organism: Canis lupus familiaris
Source: Gene Ontology annotations
Aspect: molecular function
Evidence codes: IEA electronic annotation

Binding to a T cell receptor, the antigen-recognizing receptor on the surface of T cells.

Genes annotated directly (3):
- STOML2 (stomatin like 2): enables, IEA
- LCK (LCK proto-oncogene, Src family tyrosine kinase): enables, IEA
- DOCK2 (dedicator of cytokinesis 2): enables, IEA

Identifier: GO:0042608
Synonyms: T lymphocyte receptor binding; T-cell receptor binding; T-lymphocyte receptor binding; TCR binding
Parent terms: is a signaling receptor binding; is a protein-containing complex binding
